Organism: Caenorhabditis elegans
Source: Alliance of Genome Resources curated wild-type expression

Genes expressed here (34):
- lpr-1 (Lipocalin domain-containing protein;Lipocln_cytosolic_FA-bd_dom domain-containing protein): (Nematoda Life Stage, in situ reporter) PMID:19269285
- unc-83 (KASH domain-containing protein;Nuclear migration protein unc-83): (Nematoda Life Stage, immunohistochemistry) PMID:11748140
- nhr-40 (Nuclear hormone receptor family member nhr-40): (Nematoda Life Stage, in situ reporter) PMID:16920335
- apr-1 (Adenomatous polyposis coli protein;Adenomatous polyposis coli protein-related protein 1): (Nematoda Life Stage, immunohistochemistry) PMID:10766743
- daf-3 (Smad protein daf-3): (Nematoda Life Stage, in situ reporter) PMID:9334330
- hlh-3 (Helix-loop-helix protein 3): (Nematoda Life Stage, in situ reporter) PMID:18586090
- egl-18 (Putative transcription factor egl-18): (Nematoda Life Stage, in situ reporter) PMID:14975731
- unc-40 (Netrin receptor unc-40): (Nematoda Life Stage, in situ reporter) PMID:8861903
- ref-2 (Zinc finger transcription factor ref-2): (Nematoda Life Stage, in situ reporter) PMID:23586691; (Nematoda Life Stage, in situ reporter) PMID:17244357; 1 more
- lin-14 (Protein lin-14): (Nematoda Life Stage, immunohistochemistry) PMID:1916265; (Nematoda Life Stage, immunohistochemistry) PMID:2922060
- nhr-25 (Nuclear hormone receptor family member nhr-25): (Nematoda Life Stage, in situ reporter) PMID:10772806
- ets-4 (Transcription factor ets-4): (Nematoda Life Stage, in situ reporter) PMID:11175356
- unc-73 (CRAL-TRIO domain-containing protein;DH domain-containing protein;Rho guanine nucleotide exchange factor 26;Triple functional domain protein): (Nematoda Life Stage, in situ reporter) PMID:9529254; (Nematoda Life Stage, in situ reporter) PMID:16140983
- vab-15 (Homeobox protein vab-15): (Nematoda Life Stage, in situ reporter) PMID:11333230
- mcm-4 (DNA replication licensing factor mcm-4): (Nematoda Life Stage, immunohistochemistry) PMID:21146520
- plx-1 (Sema domain-containing protein): (Nematoda Life Stage, in situ reporter) PMID:11959816
- pax-3 (Paired box protein 3 homolog): (L1 larva Ce, in situ reporter) PMID:26953187
- let-70 (Ubiquitin-conjugating enzyme E2 2): (Nematoda Life Stage, in situ reporter) PMID:8670823
- unc-6 (Netrin unc-6): (Nematoda Life Stage, in situ reporter) PMID:20382828; (Nematoda Life Stage, in situ reporter) PMID:8562088
- psa-3 (Transcriptional coregulator psa-3): (Nematoda Life Stage, in situ reporter) PMID:16824957
- cye-1 (G1/S-specific cyclin-E): (Nematoda Life Stage, immunohistochemistry) PMID:12606285
- elt-3 (Transcription factor elt-3): (Nematoda Life Stage, immunohistochemistry) PMID:10191044
- hbl-1 (C2H2-type domain-containing protein;Hunchback-like protein): (Nematoda Life Stage, in situ reporter) PMID:12737800; (Nematoda Life Stage, in situ reporter) PMID:9917360
- daf-12 (Nuclear hormone receptor HR3;Nuclear hormone receptor family member daf-12): (Nematoda Life Stage, in situ reporter) PMID:10859169
- qua-1 (Protein qua-1): (Nematoda Life Stage, in situ reporter) PMID:16502424
- dpy-7 (Cuticle collagen dpy-7): (Nematoda Life Stage, in situ reporter) PMID:9121480
- dpy-19 (C-mannosyltransferase dpy-19): (Nematoda Life Stage, in situ reporter) PMID:11023868
- wrt-8 (Warthog protein 8 N-product): (Nematoda Life Stage, in situ reporter) PMID:10523520
- mel-11 (cGMP-dependent protein kinase interacting domain-containing protein): (Nematoda Life Stage, in situ reporter) PMID:10208747
- ceh-20 (Homeobox protein ceh-20): (Nematoda Life Stage, in situ reporter) PMID:15750187
- spat-1 (Protein aurora borealis): (Nematoda Life Stage, immunohistochemistry) PMID:20823068
- cul-2 (Cullin-2): (Nematoda Life Stage, immunohistochemistry) PMID:10587644
- lin-39 (Homeobox protein lin-39): (Nematoda Life Stage, in situ reporter) PMID:16412617
- let-502 (Rho-associated protein kinase let-502): (Nematoda Life Stage, in situ reporter) PMID:10208747

Structure: P2
The second (count from anterior-most) of twelve postembryonic blast cells for ventral cord motorneurons, ventral hypodermis, vulva, male preanal ganglion; ventral hypodermis in L1.
Identifier: WBbt:0006771
Parent terms: is a ventral cord blast cell
